Organism: Mus musculus
Source: miEAA, NPInter mature

microRNAs (1):
mmu-miR-670-3p

microRNA set: NONMMUG007219
